Set: per3
Species: Homo sapiens
Database: Harmonizome dataset GeneRIF Biological Term Annotations
Description: period circadian clock 3. This gene is a member of the Period family of genes and is expressed in a circadian pattern in the suprachiasmatic nucleus, the primary circadian pacemaker in the mammalian brain. Genes in this family encode components of the circadian rhythms of locomotor activity, metabolism, and behavior. This gene is upregulated by CLOCK/ARNTL heterodimers but then represses this upregulation in a feedback loop using PER/CRY heterodimers to interact with CLOCK/ARNTL. Polymorphisms in this gene have been linked to sleep disorders. Multiple transcript variants encoding different isoforms have been found for this gene. [provided by RefSeq, Jan 2014] (NCBI Entrez Gene Database, 8863)
Set type: biological term
Association: gene-biological term associations from literature-supported statements describing functions of genes
Measurement: association by literature curation

Genes (12):
BMAL1 BMAL2 CHEK2 CLOCK CRY1 CRY2 DBP PER1 PER2 PER3 PPARD UTS2
